AIBR
Caenorhabditis elegans, Alliance of Genome Resources curated wild-type expression

Amphid interneuron

Identifier: WBbt:0003984
Parent terms: is a lateral ganglion right neuron; is a head neuron; is a AIB; is a embryonic cell

Genes expressed here (50):
- mod-1 (Serotonin-gated chloride channel mod-1): (Nematoda Life Stage, in situ reporter) PMID:22491324; (Nematoda Life Stage, in situ reporter) PMID:23023001; 1 more
- ckr-1 (G-protein coupled receptors family 1 profile domain-containing protein): (Nematoda Life Stage, in situ reporter) PMID:35139370; (Nematoda Life Stage, in situ reporter) PMID:34766905
- aptf-1 (Transcription factor aptf-1): (Nematoda Life Stage, in situ reporter) PMID:24184105
- ser-4 (G-protein coupled receptors family 1 profile domain-containing protein): (Nematoda Life Stage, in situ reporter) PMID:35254908; (Nematoda Life Stage, in situ reporter) PMID:23023001
- ceh-89 (Homeodomain-only protein): (L4 larva Ce, expression assay) PMID:32814896
- snet-1 (Protein snet-1): (Nematoda Life Stage, in situ reporter) PMID:20929849
- wrk-1 (Ig-like domain-containing protein): (Nematoda Life Stage, in situ reporter) PMID:19341471
- lim-7 (LIM/homeobox protein lim-7): (L4 larva Ce, in situ reporter) PMID:32814896
- tab-1 (Homeobox domain-containing protein): (L4 larva Ce, expression assay) PMID:32814896; (Nematoda Life Stage, in situ reporter); 1 more
- ceh-30 (Homeobox protein ceh-30): (L4 larva Ce, in situ reporter) PMID:32814896
- ceh-38 (Homeobox protein ceh-38;One cut domain family member): (L4 larva Ce, in situ reporter) PMID:32814896
- ceh-58 (Homeobox domain-containing protein): (L4 larva Ce, expression assay) PMID:32814896
- ceh-44 (Homeobox protein cut-like ceh-44): (L4 larva Ce, expression assay) PMID:32814896
- ceh-39 (Homeobox protein ceh-39): (L4 larva Ce, in situ reporter) PMID:32814896
- ceh-82 (Homeobox domain-containing protein): (L4 larva Ce, in situ reporter) PMID:32814896
- eat-4 (Major facilitator superfamily (MFS) profile domain-containing protein;putative vesicular glutamate transporter eat-4): (Nematoda Life Stage, in situ reporter) PMID:24243022; (Nematoda Life Stage, in situ reporter) PMID:33378642
- lgc-38 (Gamma-aminobutyric acid receptor subunit beta): (Nematoda Life Stage, in situ reporter) PMID:27740909
- add-1 (Adducin-related protein 1;Class II aldolase/adducin N-terminal domain-containing protein): (Nematoda Life Stage, in situ reporter) PMID:22307086
- npr-9 (Galanin-like G-protein coupled receptor npr-9): (Nematoda Life Stage, in situ reporter) PMID:18216257
- srh-11 (Serpentine Receptor, class H): (Nematoda Life Stage, in situ reporter) PMID:29293491
- unc-42 (Homeobox protein unc-42): (L4 larva Ce, expression assay) PMID:32814896; (Nematoda Life Stage, expression assay) PMID:34165428
- glr-5 (GLutamate Receptor family (AMPA)): (Nematoda Life Stage, in situ reporter) PMID:30333484; (Nematoda Life Stage, in situ reporter) PMID:11222641
- tax-6 (Serine/threonine-protein phosphatase 2B catalytic subunit): (Nematoda Life Stage, in situ reporter) PMID:11879652
- rig-1 (neuRonal IGCAM): (Nematoda Life Stage, in situ reporter) PMID:19341471
- ceh-48 (One cut domain family member): (L4 larva Ce, in situ reporter) PMID:32814896
- ceh-21 (Homeobox protein ceh-21): (L4 larva Ce, in situ reporter) PMID:32814896
- zfh-2 (Zinc Finger and Homeobox;Zinc finger homeobox protein 4;Zinc finger protein): (L4 larva Ce, expression assay) PMID:32814896
- mgl-2 (G-protein coupled receptors family 3 profile domain-containing protein): (Nematoda Life Stage, in situ reporter) PMID:31015396
- ceh-74 (Homeobox domain-containing protein): (L4 larva Ce, in situ reporter) PMID:32814896
- ncam-1 (NCAM (neural cell adhesion molecule) homolog): (Nematoda Life Stage, in situ reporter) PMID:19341471
- hst-6 (Heparan-sulfate 6-O-sulfotransferase): (Nematoda Life Stage, in situ reporter) PMID:26976619
- unc-62 (Homeobox protein unc-62): (L4 larva Ce, in situ reporter) PMID:32814896
- nlp-3 (Neuropeptide-Like Protein): (Nematoda Life Stage, in situ reporter) PMID:30677018
- flp-20 (FMRF-Like Peptide): (Nematoda Life Stage, in situ reporter) PMID:15236235
- frpr-14 (G-protein coupled receptors family 1 profile domain-containing protein): (Nematoda Life Stage, in situ reporter) PMID:34741504
- ceh-20 (Homeobox protein ceh-20): (L4 larva Ce, expression assay) PMID:32814896
- lgc-57 (Glycine receptor subunit beta-type 4): (Nematoda Life Stage, in situ reporter) PMID:33378642; (Nematoda Life Stage, in situ reporter)
- rig-6 (Contactin rig-6): (Nematoda Life Stage, in situ reporter) PMID:19341471
- ceh-18 (Homeobox protein ceh-18;POU domain protein): (L4 larva Ce, in situ reporter) PMID:32814896
- ceh-41 (Homeobox domain-containing protein): (L4 larva Ce, in situ reporter) PMID:32814896
- zag-1 (Zinc finger E-box-binding homeobox protein zag-1): (Nematoda Life Stage, in situ reporter) PMID:30291162; (L4 larva Ce, in situ reporter) PMID:32814896
- exc-7 (RRM domain-containing protein): (newly molted young adult hermaphrodite Ce, expression assay) PMID:32550450
- efn-2 (Ephrin RBD domain-containing protein): (Nematoda Life Stage, in situ reporter) PMID:23979582
- odr-2 (Homolog of Odr-2 (Two);Protein quiver;Protein sleepless): (Nematoda Life Stage, in situ reporter) PMID:11139503; (Nematoda Life Stage, in situ reporter) PMID:33378642
- ceh-100 (Homeobox domain-containing protein): (L4 larva Ce, expression assay) PMID:32814896
- glr-1 (Glutamate receptor 1): (Nematoda Life Stage, in situ reporter) PMID:11222641; (Nematoda Life Stage, in situ reporter) PMID:33378642; 1 more
- glr-2 (Glutamate receptor 2): (Nematoda Life Stage, in situ reporter) PMID:33378642; (Nematoda Life Stage, in situ reporter) PMID:11222641; 1 more
- lin-41 (Protein lin-41): (Nematoda Life Stage, expression assay) PMID:35622497
- inx-1 (Innexin): (Nematoda Life Stage, in situ reporter) PMID:19621339
- ceh-88 (Homeobox domain-containing protein): (L4 larva Ce, in situ reporter) PMID:32814896
